Organism: Homo sapiens
Source: ChEA3 tissue library, pancreas
Content: genes co-expressed with the factor in samples of this tissue

Co-expressed genes (300):
POM121L12, DUX4L26, USP17L9P, DUX4L17, DNM1P51, FYB2, AC008132.13, AC009299.4, DUX4L19, LRRTM4, FAM90A24, KNCN, CAPS2, SPATA31D4, C12orf60, TRIM51HP, GPR31, RP11-775L16.1, DUX4L16, GRAMD4P1, BCRP2, RP11-69H7.2, GADL1, KRT71, DNM1P34,
CT476828.20, ROCK1P1, ACSM5P1, ADH4, MTCO1P1, FAM90A12, SUCLG2P4, RILPL2, ZIC4, RP11-822E23.5, RP11-10O17.1, MED9, OTOG, AC005034.2, LINC02898, LELP1, DUX4, OR2Z1, CLEC18C, USP17L2, PPP1R26P3, EPS15P1, DLGAP2, RP11-554D14.1, TTC34,
PATE2, ANKRD20A19P, RP11-546B8.6, RIMBP3, LRTM2, PATE4, TBC1D29P, ACTL7B, BX004987.1, SLC14A2, MYO5BP3, KIR3DX1, RP11-74M13.4, DNAH11, CFAP92, ANHX, RP11-726G1.1, RP5-1063M23.3, DUX4L46, C1QTNF9, CECR7, CDH8, CYB5R4, SHANK1, RP3-359N14.1,
TTC7B, ZAN, NOBOX, GOLGA8DP, CLEC18A, ZNF200, WDR89, AQP7, RP11-24M17.5, KLF8, C4BPB, SHC4, CICP11, RP11-432M8.5, CYP2A7P1, MOXD2P, RP11-358N4.3, CYB5R5, OR2H1, SIRPB1, OR11A1, ERVW-1, DYNAP, LMAN1L, IL6RP1,
AL023806.1, RGR, GOLGA8F, GTF2IP13, SPPL2C, CCDC125, SPATA31E2P, TPH2, CHP2, PPP1R26P5, STK33, REXO1L1P, NEGR1, USP17L23, APOL4, ADAM6, SLC7A15P, KIAA2012, KLRD1, RP5-1000K24.2, AIRE, MRGPRX4, KCNB1, ACSM2A, RP11-402K9.1,
ALG11, ANKLE1, DUX4L18, AKR1B15, ST8SIA5, DNAAF4, ZNF470, NCR2, RP11-12A20.6, FGF13, KRT3, DUX4L45, LPO, PLA2G2F, CMSS1, BBS5, CT476828.21, CT476828.5, OPN4, HTRA4, AC105342.1, MCF2L2, FAM90A10, NTRK3, DMRTB1,
FAM182B, PRDM7, RP11-536C10.21, AC008072.1, CH507-254M2.6, LECT2, SPATA31E1, NPAP1P6, KLHL33, SLC2A5, TSSC2, RP11-822E23.6, USP17L7, KRTAP12-4, HLA-L, KYNU, RP11-285M22.2, ZNF670-ZNF695, ABHD17AP7, SPMIP8, MRPS5, SLC22A12, KLK3, POU2AF1, DUX4L34,
DNAJB8, MYORG, CLEC4E, INO80C, SLCO1A2, FEM1AP3, CTCFL, KCNT1, KCNV1, STARP1, ZNF562, RP11-583F24.4, ADGRF5P1, BSNDP4, CCDC27, GRIN2B, SLC22A20P, COL20A1, RP11-104C4.2, FAM90A2P, CCDC144NL, MYO15A, SMAD2, VN1R4, TBC1D28,
BCAP31P2, ST6GALNAC2P1, RP11-452D2.2, OTOF, FAM27E3, ABCD1P2, AZGP1P1, LILRB5, AMDHD1, CES3, CABP1, REXO1L2P, RP11-89K18.1, AGBL1, RP11-395L14.13, SFTPB, MFRP, PRAMEF30P, PRM2, CNN2P7, RP11-56P9.10, CHAT, GALR1, RP11-794P6.2, NPAP1P4,
MTO1, KATNAL2, LINC00680, ADAMTS7P3, BCRP3, ZC3H11D, HTR3D, GU182352.1, TOGARAM2, MYO18B, KRT28, WTIP, OLA1P3, SLC24A4, TPCN2, OR4B1, SLC22A25, DRD5P2, ZNF705G, FOXN1, POTEB3, HNRNPA1P54, IGFL4, OR9G1, OR14C36,
B4GALNT2, CICP8, GOLGA8R, TEX9, CNGB1, CACNB4, GOT1L1, CCDC127, CLN5, FOXN4, NOS2P1, SPATA31A7, OR2M1P, ACOT11, MS4A6A, ABCG4, PCDHA4, DRC11L, USP6, ANTXRL, SLC22A8, CYP4A11, SLC25A40, ARL17A, ZNF519,
KCNA2, OR7D4, LPAL2, CICP19, FP325317.1, C16orf78, IGHV3-75, OR9G3P, RP11-169L17.3, IL36A, GOSR1, CFAP69, SPATA31C1, MS4A4E, SRRM4, RP11-308D16.2, PPIP5K2, OR7E94P, SPDYE15, DMRTC2, CKBP1, PCARE, KHDC1, MGAT4C, ZNF646P1

Transcription factor: MYF5 (myogenic factor 5)
